sequence-specific double-stranded DNA binding
Bos taurus, Gene Ontology annotations

Binding to double-stranded DNA of a specific nucleotide composition, e.g. GC-rich DNA binding, or with a specific sequence motif or type of DNA, e.g. promotor binding or rDNA binding.

Identifier: GO:1990837
Synonyms: sequence-specific dsDNA binding
Parent terms: is a double-stranded DNA binding; is a sequence-specific DNA binding
Child terms with annotated genes: rDNA binding (5); transcription cis-regulatory region binding (902); DNA replication origin binding (10); centromeric DNA binding (3)
Aspect: molecular function
Further genes annotated only to more specific terms: 602
Evidence codes: IBA biological aspect of ancestor; IEA electronic annotation; ISS sequence or structural similarity

Genes annotated directly (1):
- ARNT (aryl hydrocarbon receptor nuclear translocator): enables, ISS

Genes annotated directly: enables, IEA (388):
ZFP2, ALX1, ZNF470, GRHL1, GLIS2, TCF12, SIX4, BCL6B, SIX3, SKOR1, FOXA2, TLX2, ZBTB32, RFX7, ZNF19, HES1, GLI3, HOXB9, TFCP2L1, RFX5, EMX2, ALX4, KLF3, ZNF276, FOSL1,
PAX2, CLOCK, ESRRG, CUX1, ZNF384, FOXL2, PBX1, HOXA2, PTF1A, HOXD9, GMEB1, ZNF132, NR3C1, HES2, SOHLH2, ZBTB33, EN2, FOXP3, GSC2, ZBTB12, ONECUT3, ZNF296, IRF5, MYOG, ESR1,
GATA6, TBX20, GLIS1, JUNB, OTX1, ZNF23, SOX9, TCF7L1, MSGN1, HESX1, NKX6-3, OVOL1, OLIG2, GSX1, LOC787858, HOXB7, LOC132342720, NR2C1, RARB, ZNF76, SRF, IRF8, NFKB2, LOC100140915, ZFP1,
SMAD5, BHLHE22, HOXD10, ZNF74, RORB, MEF2D, PAX3, SP9, TCF7, ELK3, POU6F1, ZBTB45, IRX1, KLF16, ZNF674, SOX14, XPA, NR2F1, ELF5, ZNF282, DMBX1, TEAD2, PPARD, TFEB, RXRG,
ZNF184, FOXA3, POU4F1, HIVEP1, ATF6B, SNAI2, SOX7, SOX11, MAFF, FOXD2, HEY1, ZNF704, HMX2, HOXD1, SNAI1, TBX21, A0AAA9TDB1, ZFP37, JUN, BSX, ATF7, EVX2, MSC, CDX2, TFAP2E,
DLX2, JUND, SP1, HOXB6, VAX2, ZBTB14, ZSCAN29, NOTO, HNF4A, KDM5B, RARG, LOC783540, TFEC, HAND2, ELF4, TBX15, EGR2, KLF2, E2F2, OSR2, PRRX2, LOC784148, FOS, HOXB2, DPF1,
FOSB, NHLH1, FERD3L, ZIC1, SOX8, HOXD3, HOXC13, CEBPB, LOC618456, ZBTB7B, F1N3X9, GLIS3, NFIC, PHOX2A, DMRT3, ATOH7, NRL, SOX4, HIC1, KLF14, FOXK1, FOXO3, EMX1, IRF7, OSR1,
USF1, MESP1, ZNF454, SREBF2, ZNF684, PDX1, ZNF197, MESP2, ATF2, NFAT5, CREB5, ARNT2, SPDEF, FIGLA, NEUROG1, ZNF135, ZSCAN9, FEV, GATA1, CREB3L4, NR1I3, KLF6, SREBF1, FOXQ1, UNCX,
NR2F6, SPIB, TFAP2C, ELF3, MLX, RUNX1, DMRTA1, HSF5, BARHL2, ZNF329, NKX3-2, ASCL2, UBP1, ZNF134, SCRT2, LOC781679, GCM2, ZKSCAN2, YY1, ZNF580, ATF6, FOXJ2, MAFG, ELK4, ZNF705A,
GATA4, SNAI3, FOXE1, RAX, NFIX, ZNF177, ALX3, A0ABI0NMN4, HOXB5, MEF2B, RUNX2, HOXD13, PKNOX1, HOXA11, MEIS2, ZNF660, PITX3, HOXB4, ZBTB20, CEBPG, ARX, ONECUT1, SOX10, E2F4, FOXC2,
HOXA13, HOXB13, LOC615112, CREB3L1, VAX1, NKX6-2, NR2E1, ZFP42, ZKSCAN8, DMRT1, FOXB1, TCF21, EHF, TBX18, ZKSCAN1, KLF8, KLF17, RUNX3, LMX1B, E2F3, HOXB1, LEF1, ZNF624, OLIG3, ISX,
ISL2, NKX2-8, POU2F3, HOXC8, NFATC1, ZNF174, HOXA10, GCM1, BBX, EOMES, ZNF524, GBX2, ZBTB37, ZIC5, SOX12, LOC536229, NEUROD2, ZNF202, TLX3, LHX5, NPAS2, LHX8, ZNF410, IRX5, A0A3Q1MFN8,
LMNB1, LOC132343634, GFI1B, POU1F1, SIX6, CUX2, RXRA, ZNF879, PKNOX2, HOXA1, FOXN2, DBP, CREB3, ETV4, ZIC4, ZNF345, HOXD11, TBX2, ZNF281, A0ABI0NZS2, PHOX2B, DRGX, CEBPE, EN1, BHLHE40,
KLF4, ETV3, ABL1, BHLHA15, ETV2, LMX1A, RXRB, JDP2, TCFL5, POU4F3, SKOR2, TEF, IRF4, E2F1, HOXC9, SCRT1, NR6A1, LHX9, F1MNS7, ZNF771, NEUROG2, HOXC11, BARHL1, ELK1, ZSCAN23,
HES6, LHX6, MAF, ZNF568, NFATC3, RARA, ETV5, ASCL1, EVX1, TGIF1, MAFA, ZNF784, ZNF829, HOXB8, NEUROD1, ZNF35, BHLHE41, NKX3-1, MYCN, NHLH2, E1BMR6, IRX3, ZNF263, BMAL1, ZNF84,
GATA5, SIX1, CDX4, TFE3, MIXL1, KLF12, TBX22, PROX1, ZNF7, SIX2, NR1I2, GATA2, HOXA7

Genes annotated directly: enables, IBA (6):
- FOXR1 (forkhead box R1)
- G3N2I6
- LBX1 (ladybird homeobox 1)
- MTERF2 (mitochondrial transcription termination factor 2)
- SHOX (SHOX homeobox)
- SHOX2 (SHOX homeobox 2)

Genes annotated directly: enables, IBA; IEA (8):
FOXG1, FOXR2, GSX2, HOXC12, HOXD12, LBX2, MNX1, VSX2
